PMC10015890-ADVS-10-2204177-s003.xlsx-NvsG Up-391 DEGs
Homo sapiens, Enrichr library Rummagene signatures

Study: PMC10015890
Set type: gene sets mined from supplementary tables of open-access papers
Resource: https://rummagene.com/

Labelled up (329):
SLC52A1 IFI30 BOLA2 RPLP1 SERPINB5 TPT1P8 SF3B5 RPL26L1 MIMS2 GDF15 RHOD MIF4GD RNF167 RPL28 KLK7 YIPF3 ATP5ME RPS19 B4GALT5 TMEM256 RNASEK MAP2K3 DDRGK1 NOP53 ANXA11
BBLN NCOR2 SH3BGRL3 CRIP2 RPL21 PMAIP1 CD44 RTL8C PSMG4 TUSC2 FAM50A MT2A TAF10 NDUFAF8 CCDC85B RNASET2 COMMD6 TXNDC17 AREG POLD4 TRIP6 NME2P1 UBL5 PSMB10 GSN
FBXO2 LGALS3BP S100A2 RPL27A TSPO TIPARP PSAP DYNLRB1 RABAC1 MT1X STN1 PFDN5 OST4 CCDC57 GUK1 CD59 IFI27L2 CD81 PRSS2 OPTN COX14 KRT18 DVL1 RPL35A NPW
RPL12 YDJC TIMP2 RPSA RPSA2 RELA SLC16A5 SSR3 RAC2 GFER PLEC ATP6V0C CRABP2 SDC4 SAMD4B RPS17 PROCR FAAP20 ETHE1 CHCHD10 VPS28 SERPINB1 RPL13 NME2 BEX2
SSR4 TMBIM1 MAP1LC3B CPA4 ZNF593 RBFOX2 MSX1 RPL36 CDC37 MAP2K2 APOBEC3H SDSL CHID1 TRAPPC5 RPL36A METTL27 FBXL15 RPS12 FAM89B RPL18 CLEC11A SLC52A2 CDK11B EEF1D CAVIN1
CDKN1A GABARAP TMEM59 TMEM120B SQSTM1 JUP SLC25A22 PINK1 ASS1 DPM3 RPS16 RPS21 TIMP1 RPS27A PITPNA IFITM3 RPS13 IDH3G TRIM7 CTSD RPS20 RPS27 NSMF AKAP12 RPS11
FAM174C NBEAL1 VAMP8 NEK9 PRSS1 APRT AP3D1 RTN4 RPS10 GPR108 NME1-NME2 AGTRAP CHURC1 RPL13A RPS24 TUBB3 NINJ1 HM13 RPS18 MICOS13 APOBEC3G PPP1R14B CRIP1 ORMDL2 TMEM205
CAPNS1 IL18 CDA VAT1 PRSS3 ERCC1 BOLA2B ISG15 GAMT SELENOM DMAC1 RHOF CXCL16 RTL8A METTL26 ELOB MISP LTBP3 S100A11 IRAK1 RPL34 RGS10 GNB2 ABHD14B APOBEC3F
SUPT4H1 RPS29 SMIM26 IFI27 CLUH FMC1-LUC7L2 RAB13 RPL8 SERTAD1 BIK FXYD5 MAMDC2 RPS27L NPDC1 MYH9 DGAT1 BEX1 ROMO1 RPS5 RPL30 PSENEN TPT1 TMEM184B CLDN7 RPLP2
RPS15A FKBP2 RRBP1 APOBEC3B IMP3 EPHA2 CDIPT ERICH1 CPNE7 ATF3 BTG1 RPL37A ISYNA1 FMC1 PDLIM1 S100A4 RPL7A RTL8B IER3 S100A13 KRTCAP2 MIB2 NDUFB1 SHISA5 ZNFX1
DVL1P1 CTSA PEA15 RPL39 IFI27L1 RPL26 IFITM2 SNCG XPC CHMP1B ALDH1A3 SLC2A1 AP1M2 CCDC25 DPP7 RPL23A B2M MAP4K4 GPRC5A CCND1 RNF181 RAB25 CST6 KLK8 EFHD2
RHOC TMED3 AK1 UQCC5 GRN GPX1 UBA52 CD151 PLCD3 CYBA FIS1 JUND DUSP4 RPL31 SAT1 SFN RPL22L1 RPL37 PHPT1 RPL32 PRSS3P2 RPS28 KRT19 RBP1 CDK11A
FHL2 CUX1 WBP1L NDUFAF3 SLC39A4 GAA MKNK2 METRN TLE5 EXOC7 RPL11 S100A6 CLDN4 KIF1C UQCR11 ACAA1 H1-2 MAP1LC3B2 RPL37AP8 PLAU SCAND1 H2BC13 NAA38 CST3 IGFBP6
ATOX1 APOBEC3D CCNB1IP1 HMOX1
